Organism: Homo sapiens
Source: Harmonizome dataset GO Biological Process Annotations 2023
Set type: biological process
Association: gene-biological process associations from curated gene annotations
Measurement: association by literature curation

Genes (16):
TNF ROCK2 IKBKB CLDN3 SNAI2 SNAI1 MYO1C NPHP4 F11R ROCK1 EPHA2 CLDN5 NPHP1 PRKACA PRKCH TJP1

Set: regulation of bicellular tight junction assembly
Any process that modulates the frequency, rate or extent of tight junction assembly. (Gene Ontology, GO_2000810)
Link: http://amigo.geneontology.org/amigo/term/GO_2000810
